Gene list: Kniest dysplasia
Species: Homo sapiens
Database: Enrichr library Rare Diseases AutoRIF ARCHS4 Predictions
Set type: genes associated with a disease
Resource: https://amp.pharm.mssm.edu/geneshot/

Genes (200):
HNMT, SPHK1, CPSF1, PROC, SLC15A3, CYP27A1, TNFRSF14, CHGB, MLXIPL, SH3BP1, MAN1A1, ACP2, CTSD, TYK2, APOC4-APOC2, TNFRSF1B, FURIN, FOXP4, CD14, NPC2, GAK, F11, GC, CTDSP1, PHC2,
A1CF, LGMN, HCK, FOLR2, HK3, GCH1, SECTM1, NAGLU, STAT6, CTSB, SERPINA1, AHSG, DEPP1, TF, TBC1D2B, TNIP1, CD163, CFI, MST1, TNFSF13, SERPIND1, APOBR, FTL, COL27A1, SERPINF1,
LAMP1, TNFRSF1A, AMBP, CLASRP, RP11-903H12.5, LGALS9, ABCD1, STXBP2, PHKA2, NADK, ALB, GPC3, FGL1, MAP3K11, RNASE1, GPR84, GRINA, IFNGR2, CLEC3B, C1QC, FCGRT, F5, MST1P2, C1R, ITGAX,
CLCN7, LRRC25, PILRA, TMEM259, MAN2B1, TMEM37, BCL3, UNC93B1, TCIRG1, PARP10, MMP9, ICAM1, IFI30, SLC38A4, TYROBP, NPL, CSF1R, LILRA6, CXCL16, TMEM127, ARHGEF10L, FTCD, NECTIN2, ZSWIM8, KHNYN,
AGFG2, SERPINF2, CD68, A2M, GAA, ZNF710, ARAP1, AGT, SERPING1, USF2, DOT1L, ARRB2, ITIH3, C5, LILRB3, EHBP1L1, TMEM176A, SDC2, PCSK2, PRKCD, F10, H6PD, LILRB2, LILRB4, APOB,
SPI1, SERPINA11, ANG, AP5B1, SLCO2B1, VSIG4, STAB1, TM4SF4, SLC38A10, CFB, UGT2B10, RPS6KA3, DNM2, MYO9B, F2, ADA2, ARHGEF11, TGFB1, LILRB5, PAH, ASGR2, ELL2, PSAP, TYMP, OGFR,
NR0B2, SIGLEC9, SBNO2, EMILIN2, SIGLEC1, SCG5, NUCB1, RXRA, HPN, C4A, STK40, ASGR1, TMEM176B, PLEKHO2, SELENOP, F7, MAPKAPK2, GNAI2, TOM1, C5AR1, KCTD12, GPX3, PBX2, PRELP, GRN,
SEMA4G, MOGS, ACIN1, APOH, TTR, GRAMD1A, CYBA, C1RL, CTSZ, HNF4A, SERPINA5, C3, C1QB, SERPINA7, PPP6R2, MGAT1, C1QA, NINJ1, HGD, ITIH2, RRBP1, MAFB, SLC43A2, ARSA, CD4
